Structure: nervous system
Species: Caenorhabditis elegans
Database: WormBase anatomy annotations
Description: Complement of nervous tissue (neurones, nerves, receptors and support cells) serving to detect, relay and coordinate information about an animal's internal and external environments and to initiate and integrate its effector responses and activities.
Identifier: WBbt:0005735
Parent terms: is a Organ system
Child terms with annotated genes: neuron (18435); ganglion (11387); pharyngeal nervous system (4513); somatic nervous system (8312); accessory cell (4534)
Further genes annotated only to more specific terms: 17927

Genes expressed here (155):
- cdc-25.2: WBPaper00006525; WBPaper00050501
- ben-1 (Tubulin beta chain): partial, WBPaper00048469
- bec-1: WBPaper00006525; WBPaper00006070
- adr-1: WBPaper00005596; WBPaper00059585
- uggt-1: WBPaper00006525; WBPaper00040397; WBPaper00060116
- strd-1: WBPaper00035545
- rhgf-2: WBPaper00006525; WBPaper00047112
- cyc-2.1: WBPaper00042543
- twk-40 (Potassium channel domain-containing protein): WBPaper00066958
- egl-18: partial, WBPaper00004833
- mfb-1: WBPaper00006525; WBPaper00046423
- rpm-1: WBPaper00006525; WBPaper00031466
- ets-5: partial, WBPaper00056425
- unc-44: WBPaper00006525; WBPaper00050654
- sec-6: WBPaper00040841
- glo-4: WBPaper00030940
- nlf-1: WBPaper00042167
- mak-2: WBPaper00035181
- trp-2: WBPaper00006525; WBPaper00035424
- mig-6: WBPaper00006525; WBPaper00056066
- mir-58.1: WBPaper00036050
- ddr-1: WBPaper00041722
- elks-1: WBPaper00026618
- rsbp-1: WBPaper00038444
- pes-7: WBPaper00006525; WBPaper00059357
- F01D4.5 (PHD-type domain-containing protein): WBPaper00056718
- flcn-1: WBPaper00042236
- spc-1: WBPaper00005321
- unc-41 (Putative stoned B-like protein): WBPaper00006525; WBPaper00031369; WBPaper00041308
- ncs-2: WBPaper00051225
- vpr-1: WBPaper00040690
- mep-1: WBPaper00006525; WBPaper00041419
- lgg-1: WBPaper00006525; WBPaper00006070
- tmem-39: WBPaper00060994
- baz-2: WBPaper00059356
- hid-1: partial, WBPaper00037804
- acbp-6: WBPaper00006525 | partial, WBPaper00038378
- usp-46: WBPaper00038120
- ctbp-1: WBPaper00045315; WBPaper00046138
- kpc-1: WBPaper00045755
- cbp-1: WBPaper00006525; WBPaper00057208
- enu-3.1: WBPaper00038105
- prp-40: WBPaper00061804
- eak-7: WBPaper00006525; WBPaper00036472
- goa-1: WBPaper00004446; WBPaper00059182
- asd-1 (RRM domain-containing protein): WBPaper00031074
- aex-2: WBPaper00064204
- mcp-1: WBPaper00059169
- daf-2: WBPaper00006525; WBPaper00044474; WBPaper00059335
- kvs-4: WBPaper00060702
- ZC506.1: WBPaper00006525; WBPaper00062528
- mir-124: WBPaper00036050
- ssup-72: WBPaper00048853
- gbb-1: WBPaper00032008
- rib-1: WBPaper00050624
- gip-2 (Gamma-tubulin interacting protein 2): WBPaper00055317
- riok-1: WBPaper00045385
- mthf-1: WBPaper00006525; WBPaper00054627
- sad-1: WBPaper00006525; WBPaper00004523
- cam-1 (Tyrosine-protein kinase receptor cam-1): WBPaper00003653
- tmem-184: WBPaper00027637
- maco-1: WBPaper00038258; WBPaper00044287; WBPaper00048469
- manf-1: WBPaper00053758
- dyf-18: WBPaper00006525; WBPaper00039866
- pik-1: WBPaper00050664
- nck-1: WBPaper00006525; WBPaper00038275
- hsp-16.48: WBPaper00049091
- kcnl-2: WBPaper00044193
- unc-108: WBPaper00048469 | partial, WBPaper00035257
- esyt-2: WBPaper00055785
- sta-1 (Signal transducer and activator of transcription 1): WBPaper00006525; WBPaper00028315
- rhgf-1: WBPaper00045955
- sre-4: WBPaper00006525; WBPaper00035424
- trxr-1: partial, WBPaper00037973
- unc-2: WBPaper00006525; WBPaper00053608
- srb-16: WBPaper00006525; WBPaper00051449
- srap-1: WBPaper00042458
- gcy-17: uncertain, WBPaper00035424
- ptrn-1: WBPaper00044914
- znf-207: WBPaper00051282
- mau-2: WBPaper00024594
- chn-1 (E3 ubiquitin-protein ligase CHIP): WBPaper00006537
- che-7: WBPaper00059067
- catp-8 (putative manganese-transporting ATPase catp-8): WBPaper00060223
- aak-2: WBPaper00006525; WBPaper00032396; WBPaper00050143; 1 more
- cat-1: WBPaper00003348
- txdc-9: WBPaper00006406
- cni-1 (Protein cornichon homolog 1): WBPaper00044271
- kin-19: WBPaper00006525; WBPaper00037047
- nrx-1: WBPaper00035424 | partial, WBPaper00035424
- cdc-42: WBPaper00059357
- ppk-1: WBPaper00006525; WBPaper00031242
- kin-29 (Serine/threonine-protein kinase kin-29): WBPaper00058746
- pals-25: WBPaper00064532
- pals-22: WBPaper00064532
- tra-1: WBPaper00006525; WBPaper00060018
- nfki-1 (ANK repeat-containing protein nipk-1): WBPaper00050664
- C16E9.2: WBPaper00055185
- cfz-2 (Frizzled-2): WBPaper00054820
- vps-50 (Vps54_N domain-containing protein): WBPaper00049339
- egl-8: WBPaper00026608
- elt-6: partial, WBPaper00004833
- unc-16: WBPaper00041921
- dbl-1: WBPaper00041590
- kvs-3: WBPaper00060702
- pamn-1: WBPaper00006525; WBPaper00053772
- nape-1 (N-acyl-phosphatidylethanolamine-hydrolyzing phospholipase D 1): WBPaper00038417
- mom-5 (Protein mom-5): WBPaper00024672
- sax-3: WBPaper00053739
- gcy-13: WBPaper00035424; WBPaper00060815
- dyf-17 (Verprolin): WBPaper00039866
- lep-5: WBPaper00056551
- unc-34 (VASP tetramerization domain-containing protein;VASP_tetra domain-containing protein;WH1 domain-containing protein): WBPaper00036239
- add-1: WBPaper00006525; WBPaper00040733
- lgc-46: WBPaper00050365
- cav-1: WBPaper00003590 | partial, WBPaper00003590
- mig-17: WBPaper00059568
- mlc-3: WBPaper00038444
- lin-28: WBPaper00055982
- seb-3: WBPaper00055247
- unc-79: WBPaper00032426
- cmk-1: WBPaper00006525; WBPaper00046106
- fmi-1: WBPaper00040906; WBPaper00059953
- lin-41: WBPaper00055982
- rgef-1: WBPaper00004727; WBPaper00038307; WBPaper00048469
- hlh-30: WBPaper00006525; WBPaper00061749
- cah-6: WBPaper00040634
- pgal-1: WBPaper00053772
- unc-80: WBPaper00032426
- ebax-1 (SWIM-type domain-containing protein): WBPaper00044158
- sax-7: WBPaper00004840; WBPaper00055062 | uncertain, WBPaper00044291
- ola-1: WBPaper00064143
- klp-4: WBPaper00006525; WBPaper00041360
- pghm-1: WBPaper00053772
- dsc-1: WBPaper00006525; WBPaper00035424
- daf-15: WBPaper00024450
- apa-2: WBPaper00042286
- mca-3: WBPaper00029172
- cpx-1: partial, WBPaper00037990
- arrd-17: WBPaper00040739
- ret-1: WBPaper00050392
- hda-1: WBPaper00042311
- gas-1: partial, WBPaper00004719
- arr-1: WBPaper00006525; WBPaper00025173
- unc-7: WBPaper00033138
- ceh-48: WBPaper00006525; WBPaper00060815
- cla-1: WBPaper00053377
- gsp-2: WBPaper00006525; WBPaper00005980
- egrh-1: WBPaper00037082
- cki-1: partial, WBPaper00006027
- ptp-3: WBPaper00005259
- rimb-1: WBPaper00057348
- mbk-2: WBPaper00005756
- ebp-2: WBPaper00036040
- set-6: WBPaper00059356

Genes expressed here: WBPaper00006525 (1093):
atp-2, srb-13, C50C3.5, str-111, nstp-4, shl-1, ral-1, sre-7, syx-6, rgl-1, ufd-3, sahd-1, ppk-3, unc-37, slc-5A12, nas-11, ced-4, nhr-30, C25E10.12, srxa-14, tbc-18, srgp-1, C03A3.2, lgc-56, rpl-19,
enol-1, nhr-50, srh-18, dyf-7, mks-6, hrg-13, vdac-1, lmtr-2, srxa-3, nmy-1, rnr-1, pde-2, srab-4, rfl-1, imph-1, dnj-4, K11C4.2, dre-1, stdh-1, soc-2, kin-18, sre-31, Y19D10A.10, srx-110, EGAP798.1,
rpn-8, casy-1, K04F10.2, bltp-2, gspd-1, del-1, stn-1, srd-15, dsh-2, ser-5, egli-1, clp-9, ceh-44, ttc-4, T10B11.6, rbm-26, rpy-1, cdh-4, Y41D4A.4, asna-1, lin-22, C01F1.6, tent-5, ZK287.1, kdin-1,
arl-1, npp-19, K06H7.8, tbc-11, fat-2, vps-37, sra-14, ttm-5, nte-1, sre-18, ttc-1, sqv-7, F10E9.11, bbs-1, mab-21, nssp-7, rpt-4, F08G12.1, sre-6, ric-8, vha-15, C16C10.4, nmt-1, set-1, cap-1,
orai-1, atp-3, lnkn-1, ZK632.4, B0272.3, pkn-1, sra-22, R144.11, lin-13, wdr-23, cnnm-3, Y32H12A.1, srab-14, cln-3.2, svh-5, mrp-2, Y57G11C.20, F33H2.3, rpl-23, srg-5, tag-196, cdr-2, let-19, hpo-9, gta-1,
R05G6.1, srt-8, grd-16, srab-11, pdl-1, srz-13, Y48C3A.1, sir-2.2, ceh-53, gsp-1, srz-45, clp-1, snap-1, frm-8, gcy-5, apb-3, F53C11.5, R166.2, dylt-2, tomm-40, srx-105, dop-4, gss-1, vha-16, oga-1,
git-1, ucr-2.2, ptr-5, lrp-2, sul-3, pgph-2, eat-4, viln-1, D2096.11, R07G3.8, nob-1, srab-12, exc-6, W04B5.5, ZK973.11, trmt-10C.2, col-89, C30F12.2, rpl-24, prmt-1, glb-18, nhr-20, F58B3.4, serp-1.1, lin-11,
srv-4, asp-18, ldh-1, dyf-3, cyk-4, srab-13, sams-3, cct-4, mrp-6, ccdc-55, fbxa-57, pnk-4, ampd-1, F38A1.8, xnp-1, ceh-74, atg-18, daf-41, srg-13, sdhd-1, dgk-4, scd-1, best-13, aat-1, cca-1,
tsn-1, haly-1, hpo-11, gda-2, sru-17, cpna-2, sri-34, sago-1, tsg-101, sru-38, acdh-3, dnj-9, gpa-7, F56C9.10, rom-1, srb-10, zipt-16, kap-1, srv-1, abts-4, crim-1, nas-39, unc-36, bbs-8, rpt-3,
nhr-17, nmy-2, exos-1, F54G2.1, mig-38, rpn-3, arl-8, F38E9.1, smg-2, panl-2, sams-5, srx-108, C04B4.2, ceh-88, C17H11.6, eif-3.L, mrps-23, F36D4.5, gna-1, flp-21, spin-1, srxa-7, srxa-6, rps-29, sin-3,
srr-6, str-90, spat-3, sre-16, plx-1, ggtb-1, bre-1, Y43F4A.1, F26A1.7, tax-2, sre-44, sre-27, pgp-9, E02D9.1, pat-2, ncl-1, bltp-3B, lin-40, sra-7, hsb-1, zig-4, ZK652.8, srt-26, sto-1, tre-3,
dsh-1, bbs-5, vps-54, T28C6.7, pap-1, zag-1, srz-99, C02F12.5, uig-1, depd-5, unc-122, soap-1, Y47G6A.7, ccm-3, klp-6, nifk-1, srt-27, ttr-8, nca-2, mboa-6, unc-101, pgp-2, srt-36, nex-4, R02E12.4,
ZK1067.4, ipla-1, sec-5, srz-103, grl-29, pps-1, his-71, pifk-1B, rol-3, let-502, rap-1, gtf-2H4, sri-28, C09E9.1, gpa-8, zig-8, eif-1.A, hyl-1, pad-1, pelo-1, mtch-1, C54D10.10, sre-32, grd-8, srbc-52,
erp-44.1, C17G10.1, mfsd-6, nhl-2, fmo-4, apm-3, dgtr-1, shc-1, R13H7.2, srt-70, ZK829.7, ogdh-1, adah-1, syf-3, bug-1, F34H10.4, bris-1, taf-5, Y53C12B.1, eps-8, Y45G12C.10, ntfc-1, srab-10, mrpl-38, plrg-1,
T27A8.2, wwp-1, mlp-1, ifta-1, dgk-1, rab-6.2, dhc-1, srh-79, F20H11.4, srz-16, lurp-1, emr-1, amt-3, nhr-185, srt-28, Y105E8A.1, ten-1, tax-4, srab-24, metl-1, tmed-4, srh-279, dhc-4, tap-1, har-1,
R02F2.1, apb-1, abt-4, sra-6, glrx-21, M03E7.1, srxa-8, sre-23, cts-1, madd-4, rpt-5, srz-27, gpa-10, C38H2.2, acr-5, hmit-1.3, C13F10.7, fbl-1, C27C12.4, snf-3, copd-1, tbc-16, T03F6.3, nspd-9, sel-9,
ari-1.4, clh-6, cids-1, zig-5, his-4, F13H10.1, slc-17.3, plp-1, srt-7, cnx-1, T09F3.2, C29H12.2, pdfr-1, gpdh-2, fax-1, glod-4, srb-7, tceb-3, sre-30, vamp-8, gpi-1, pak-2, paa-1, mboa-1, srab-20,
F13E6.1, mstr-1, prps-1, sti-1, ins-17, rfgp-2, C55H1.1, istr-1, lis-1, obr-4, srab-5, ceh-28, anat-1, rsp-8, ant-1.4, grl-2, rab-30, mask-1, nnt-1, sox-3, mkk-4, trx-4, rpl-11.2, srb-6, gst-4,
clic-1, phb-2, gly-12, unc-73, arl-6, srb-3, vps-32.2, repo-1, srt-13, xpc-1, wht-2, unc-26, snt-4, cdgs-1, nlp-43, alp-1, ldp-1, F28A10.1, M106.3, par-1, str-108, cwc-15, ags-3, isp-1, rpsa-1,
rpl-28, grp-1, gpd-2, pdhb-1, mig-10, ift-81, prk-1, syf-1, T04B8.5, oig-1, ubxn-6, frm-4, npp-18, vps-36, C01H6.4, osm-1, vps-45, egl-19, acds-10, klp-13, flp-18, toc-1, sra-36, spg-20, unc-70,
F53B1.2, F49C12.11, lst-6, ceh-16, imp-1, npr-6, anoh-2, unc-116, dop-6, ser-7, octr-1, srab-23, gpx-1, rtfo-1, scrm-3, Y73E7A.3, usp-39, F35D11.3, twf-2, osm-10, Y37E11B.5, ubc-3, C18F10.7, swan-2, abts-1,
C11D2.4, R11.3, tkr-3, cerk-1, ceh-91, F21G4.1, bbs-2, ser-3, nphp-1, fzo-1, srab-3, gcc-1, npp-11, srh-128, ugt-8, ceh-57, srw-108, rps-15A, grl-25, algn-5, cye-1, ndua-5, rpl-34, rga-6, hel-1,
srw-103, abce-1, zipt-7.1, F16A11.1, Y73C8B.1, srz-67, pcca-1, ddr-2, wdr-5.2, ept-1, srx-9, tep-1, aman-1, let-418, haf-7, let-756, sre-12, nipi-3, cdc-73, mec-2, sym-4, hex-1, sqst-1, T28D6.4, cav-2,
sri-24, tbc-10, cyp-29A2, sre-29, R10F2.5, ccpp-6, grd-6, cct-2, Y102A11A.2, Y38E10A.2, trxr-2, dog-1, mcm-2, gale-1, acdh-11, srh-11, ccdc-47, his-13, myrf-1, sra-20, nlg-1, srg-33, npr-13, vrk-1, strt-10,
ZK795.3, srw-112, ptb-1, C08F11.1, age-1, cdk-12, his-64, tes-1, C08B6.8, dao-5, rer-1, unc-39, rpl-12, gpx-6, nonu-1, sru-31, kel-3, sna-3, snr-5, gst-10, ZK792.4, F26F4.6, yju-2, tin-44, srt-65,
ttyh-1, F10E7.5, mgrn-1, sra-17, pabp-2, otub-3, Y75B8A.7, sftb-2, mec-8, hosl-1, Y48G10A.1, Y32H12A.8, lhpp-1, frm-2, pals-26, mec-5, F53E4.1, nra-4, tax-6, sknr-1, fkb-6, rskn-2, did-2, aakg-1, sdha-1,
mtss-1, cnb-1, nstp-2, daf-31, rgs-1, ppm-1.A, lin-24, eif-3.H, akir-1, srz-42, oct-1, tre-2, ech-1.2, tps-1, spp-10, kars-1, grl-3, best-24, tgt-2, rab-1, ceh-62, rnf-145, denn-4, gcy-18, srg-7,
sre-22, fath-1, F37A4.6, tiam-1, unc-77, eif-3.B, srab-16, aldo-1, nas-31, bpnt-1, T05H10.1, tbcd-1, ntl-2.1, dcap-1, his-61, mvk-1, emb-5, hpo-29, srw-138, vps-32.1, let-653, nhr-112, cct-1, str-163, lip-1,
C18F10.2, clec-52, epn-1, unc-13, ptr-19, glc-3, dhhc-4, mcm-3AP, rhr-1, pgp-4, kin-1, hmg-1.2, srt-68, srab-9, stau-1, dlc-1, ndua-12, mdt-15, gon-1, unc-129, madd-2, ubc-1, T04C9.1, parg-1, srz-1,
tmem-120, phip-1, smgl-1, vps-8, nft-1, twk-6, tli-1, act-3, sod-4, mpk-1, eat-17, C23H4.6, pde-1, tbh-1, F26A1.8, sre-42, mbf-1, erd-2.1, ppk-2, sri-33, sre-26, ceh-81, dis-3, dve-1, hum-1,
Y55D9A.2, srz-28, pbrm-1, alg-1, snf-5, lim-4, eif-1, fdx-2, got-1.2, ham-3, xbx-6, rege-1, sre-24, zyx-1, efhd-1, mnr-1, gldi-7, mut-7, djr-1.2, atgl-1, spk-1, fubl-1, maea-1, alh-1, rund-1,
sra-39, rpl-17, jhdm-1, abch-1, nhr-22, sra-13, pmr-1, pdi-6, srxa-15, anp-1, cfh-1, dlat-1, sra-25, erm-1, Y69A2AR.18, hsp-3, let-754, rap-2, nprt-1, appg-1, lonp-1, ubc-20, pptr-1, noa-1, srd-36,
sur-6, vab-3, sre-21, srx-114, odr-8, nekl-3, cbpl-1, pinn-1, dys-1, ift-20, ndk-1, C35D10.12, C36E8.4, srt-29, slc-17.2, srx-47, srab-15, mec-12, eif-2Bepsilon, cox-11, tiar-1, lmbr-1, gst-38, cyp-14A3, cls-1,
tyra-3, dhhc-6, ari-1.1, sra-10, kin-5, ceh-27, arf-1, alh-10, ergi-1, cel-1, gpc-1, srx-113, mai-2, phdh-1, tmem-189, lmd-3, sdhb-1, asm-1, srh-15, Y71F9AL.9, aagr-3, emre-1, srab-21, smk-1, pld-1,
F28F5.6, B0285.3, miz-1, T27F6.6, sra-35, prel-1, hinf-1, bcat-1, srab-6, glc-4, srab-7, sox-2, W01A11.1, acl-8, pssy-1, ceh-5, chin-1, gid-1, srxa-1, rps-21, igcm-1, sre-43, swsn-4, tag-52, C37C3.2,
vig-1, gid-8, nol-6, fln-1, srg-8, mecr-1, dmd-5, dyf-5, T10F2.2, srb-5, xpo-3, rfc-2, C01G10.7, ced-12, ugt-58, dgk-3, nhx-8, rsp-3, scav-3, W02B3.4, srsx-29, pqe-1, srab-8, toe-4, erfa-3,
srsx-30, bath-42, eif-3.E, tpa-1, ptl-1, pat-4, nhr-4, tth-1, R144.10, egl-2, srj-24, tmie-1, atg-2, pxd-1, paqr-2, rps-4, vav-1, F40F8.1, C39F7.1, F47D12.6, uaf-2, sra-23, C16C10.1, klp-20, cul-5,
lev-9, adss-1, nas-30, sra-21, lron-5, ostd-1, W09C5.1, grl-8, aman-2, pqbp-1.1, ceh-23, syx-5, odr-3, ipla-6, mksr-1, yop-1, dock-11, C56G2.4, gfat-1, mlc-5, gpa-6, idha-1, F37H8.5, srh-281, scd-2,
frl-1, R04F11.5, klc-2, B0228.7, Y82E9BR.14, cash-1, C05C8.1, rgs-5, sre-11, dyn-1, eif-2A, let-2, F41E7.9, vps-52, rpl-7A, hnd-1, K09A9.6, F35A5.8, dyf-2, sra-28, hmg-11, ife-4, F25B5.6, Y54F10AL.1, sru-19,
atg-4.1, Y108G3AL.2, pad-2, let-92, grl-4, sre-52, dnc-5, sre-45, ZC13.1, cct-7, eif-2gamma, T23G5.2, grl-6, C23G10.10, F09G2.8, idhb-1, sel-15, srx-102, flp-5, rrf-3, pptr-2, srt-20, tmed-10, cyp-37A1, F45F2.9,
T28D9.1, unc-43, C32F10.8, snf-11, siah-1, phac-1, peli-1, gtl-1, pde-3, cex-1, srh-28, rgs-9, ctsa-1.1, R12E2.13, ngp-1, spot-1, tbc-8, oatr-1, dhs-9, slo-2, srx-12, dnj-11, pcyt-1, prdx-2, arl-13,
Y73F8A.5, T24H10.1, btbd-10, cex-2, dyf-11, hlh-34, smo-1, pars-2, K05D4.9, cest-31, gipc-2, crh-2, rpl-32, unc-63, acs-19, C56G2.9, rps-23, D2007.2, epg-6, ceh-31, snx-1, T26C12.1, dao-3, srsx-9, sra-4,
F38A5.2, Y40B1B.7, sra-11, twk-46, Y54G11A.7, ubc-14, mrp-7, rplp-0, mccc-1, sre-25, lin-10, T22D1.3, ddx-17, ceh-51, nasp-2, ZK792.1, nstp-10, swsn-7, srbc-58, alh-7, slc-25A37, T09B4.8, tre-4, lat-1, drn-1,
kel-20, sra-38, C50D2.2, mct-6, amph-1, osm-12, nlr-1, T10B5.2, F13B12.1, Y61A9LA.10, agr-1, rsp-1, unc-54, R53.5, grl-1, nduf-7, eif-6, W08F4.3

Genes expressed here: WBPaper00006525; WBPaper00048469 (5):
- egl-3 (Neuroendocrine convertase 2)
- ric-4 (Synaptosomal-associated protein)
- snb-1 (Synaptobrevin-1)
- unc-104 (Kinesin-like protein unc-104)
- unc-57 (Endophilin-A homolog)

Genes expressed here: WBPaper00041419 (14):
aha-1, aly-2, ama-1, C29A12.1, daf-12, egl-27, eor-1, F16B12.6, lsy-2, mml-1, nhr-237, rcat-1, saeg-2, sem-4

Genes expressed here: WBPaper00029055 (5):
- blos-1 (Biogenesis of lysosome-related organelles complex 1 subunit 1)
- jun-1 (BZIP domain-containing protein;Transcription factor jun-1)
- lin-29 (C2H2-type domain-containing protein;Zinc finger transcription factor lin-29)
- lpd-2 (LiPid Depleted)
- xnd-1 (X chromosome NonDisjunction factor)

Genes expressed here: WBPaper00035424 (22):
- srxa-5 (G_PROTEIN_RECEP_F1_2 domain-containing protein)
- C39D10.5 ('chromo' domain containing protein)
- nlp-7 (Neuropeptide-like protein 7)
- gcy-19 (Guanylate cyclase)
- srg-41 (Serpentine receptor class gamma)
- cylc-2 (Lipoprotein)
- ins-3 (putative insulin-like peptide beta-type 3)
- F22B7.3 (uncharacterized protein)
- ins-4 (putative insulin-like peptide beta-type 1)
- nlp-60 (Neuropeptide-Like Protein)
- str-199 (Serpentine receptor class r-10)
- nssp-62 (Neuropeptide-Like Protein)
- srsx-17 (G-protein coupled receptors family 1 profile domain-containing protein)
- ins-26 (INSulin related)
- ins-32 (INSulin related)
- nlp-5 (Neuropeptide-Like Protein)
- nlp-57 (Neuropeptide-Like Protein)
- ins-22 (putative insulin-like peptide alpha-type 2)
- K06H6.2 (Methyltransferase FkbM domain-containing protein)
- EGAP5.1 (Neuropeptide-Like Protein)
- unc-38 (Acetylcholine receptor subunit alpha-type unc-38)
- ugt-56 (Putative UDP-glucuronosyltransferase ugt-56)

Genes expressed here: WBPaper00048469 (15):
egl-21, ehs-1, nsf-1, rab-3, ric-19, sng-1, snn-1, snt-1, syd-2, tbb-1, unc-10, unc-11, unc-18, unc-31, unc-64
